Disease: acquired angioedema
Species: Danio rerio
Database: Alliance of Genome Resources disease annotations
Description: An angioedema that is characterized by an acquired deficiency of (C1-INH) caused by either consumption or inactivation.
Identifier: DOID:0080941
Synonyms: AEACEI; angioedema induced by ACE inhibitors
Parent terms: is a angioedema
Evidence codes: IEA electronic annotation

Associated genes (4):
- xpnpep2 (X-prolyl aminopeptidase (aminopeptidase P) 2, membrane-bound): implicated via orthology, IEA based on XPNPEP2 (Hsa)
- f7 (coagulation factor VII): marker via orthology, IEA based on F7 (Hsa)
- f7i (coagulation factor VIIi): marker via orthology, IEA based on F7 (Hsa)
- f2 (coagulation factor II, thrombin): marker via orthology, IEA based on F2 (Hsa)
